Cardiomyopathy_Adult_SuperPanel
Homo sapiens, PanelApp Australia gene panels (green: diagnostic grade; amber: borderline; red: low evidence)

Parent terms: is a Cardiovascular disorders

Genes on the panel (120):
- ABCC9 (ATP binding cassette subfamily C member 9): amber, (monoallelic; dilated cardiomyopathy 1O MONDO:0012062) PMID:15034580
- ACTC1 (actin alpha cardiac muscle 1): green, (monoallelic; Cardiomyopathy, hypertrophic, 11	612098); (monoallelic; Cardiomyopathy, dilated, 1R, MIM# 613424) PMID:31430208 PMID:30384889
- ACTN2 (actinin alpha 2): green, (monoallelic; Cardiomyopathy, hypertrophic, 23, with or without LVNC, MIM#	612158; ACTN2-related cardiac and skeletal myopathy, MONDO:0700349) PMID:30681346; (monoallelic; Cardiomyopathy, dilated, 1AA, with or without LVNC, MIM# 612158; ACTN2-related cardiac and skeletal myopathy, MONDO:0700349) PMID:20474083 PMID:25224718
- ADIPOR1 (adiponectin receptor 1): amber, (monoallelic; Hypertrophic cardiomyopathy, MONDO:0005045, ADIPOR1-related) PMID:33523960
- ALMS1 (ALMS1 centrosome and basal body associated protein): green, (biallelic; Cardiomyopathy, MONDO:0004994) PMID:15689433
- ALPK3 (alpha kinase 3): green, (biallelic; Cardiomyopathy, familial hypertrophic 27, MIM# 618052) PMID:26846950 PMID:27106955; (both monoallelic and biallelic (but biallelic mutations cause a more severe disease form); Cardiomyopathy, familial hypertrophic 27, MIM#	618052) PMID:26846950 PMID:27106955
- ANKRD1 (ankyrin repeat domain 1): red, (monoallelic; Hypertrophic cardiomyopathy, MONDO:0005045) PMID:30681346; (monoallelic; Dilated cardiomyopathy) PMID:19608030 PMID:19525294
- BAG3 (BAG cochaperone 3): green, (monoallelic; Cardiomyopathy, dilated, 1HH, MIM# 613881; MONDO:0013479) PMID:21353195 PMID:25008357
- BAG5 (BAG cochaperone 5): green, (biallelic; Cardiomyopathy, dilated, 2F, MIM#	619747) PMID:35044787
- BMP10 (bone morphogenetic protein 10): red, (monoallelic; Dilated cardiomyopathy MONDO:0005021) PMID:36673052
- C10orf71 (chromosome 10 open reading frame 71): green, (monoallelic; Cardiomyopathy, dilated, 1QQ, MIM# 621251) PMID:38950288
- C1QBP (complement C1q binding protein): red, (biallelic; Combined oxidative phosphorylation deficiency 33, MIM#617713) PMID:28942965
- CACNA1C (calcium voltage-gated channel subunit alpha1 C): green, (monoallelic; Hypertrophic cardiomyopathy, MONDO:0005045, CACNA1C-related) PMID:26253506 PMID:28490369
- CALR3 (calreticulin 3): red, (monoallelic; Hypertrophic cardiomyopathy, MONDO:0005045) PMID:29988065
- CAP2 (cyclase associated actin cytoskeleton regulatory protein 2): green, (biallelic; Cardiomyopathy, dilated, 2I (MIM#620462)) PMID:33083013
- CASQ2 (calsequestrin 2): red, (monoallelic; Hypertrophic cardiomyopathy, MONDO:0005045)
- CAV3 (caveolin 3): red, (monoallelic; Cardiomyopathy, familial hypertrophic, MIM#	192600) PMID:14672715 PMID:27483260
- CDH2 (cadherin 2): amber, (monoallelic; Arrhythmogenic right ventricular dysplasia, familial, 14, OMIM#618920) | red, (monoallelic; Arrhythmogenic right ventricular dysplasia, familial, 14 MIM#618920) PMID:28280076 PMID:15662031
- CHRM2 (cholinergic receptor muscarinic 2): red, (monoallelic; Familial Dilated Cardiomyopathy MONDO#0016333, CHRM2-related) PMID:23743182 PMID:18451336
- CORIN (corin, serine peptidase): red, (biallelic; ?Cardiomyopathy, familial hypertrophic, 30, atrial (MIM:620734)) PMID:37913506 PMID:15637153
- CRYAB (crystallin alpha B): red, (monoallelic; Cardiomyopathy, dilated, 1II, MIM#615184) PMID:16793013 PMID:16483541
- CSRP3 (cysteine and glycine rich protein 3): green, (monoallelic; Cardiomyopathy, hypertrophic, 12, MIM#	612124) PMID:18505755 PMID:30681346 | red, (monoallelic; Cardiomyopathy, dilated, 1M MIM#607482) PMID:12507422 PMID:14567970
- CTF1 (cardiotrophin 1): red, (monoallelic; dilated cardiomyopathy MONDO:0005021, CTF1-related) PMID:11058912 PMID:24503780
- CTNNA3 (catenin alpha 3): amber, (monoallelic; Arrhythmogenic right ventricular cardiomyopathy; Arrhythmogenic right ventricular dysplasia, familial, 13	MIM#615616) PMID:23136403 PMID:21254927
- DES (desmin): green, (monoallelic; Cardiomyopathy, dilated, 1I, MIM# 604765; MONDO:0011482); (monoallelic; Arrhythmogenic right ventricular cardiomyopathy, MONDO:0016587); (monoallelic; Desminopathy) PMID:39132495
- DMD (dystrophin): green, (x-linked; Cardiomyopathy, dilated, 3B (MIM#302045)) PMID:26066469
- DNAJB4 (DnaJ heat shock protein family (Hsp40) member B4): red, (biallelic; Myopathy, MONDO:0005336, DNAJB4-related)
- DOLK (dolichol kinase): amber, (biallelic; Congenital disorder of glycosylation, type Im	MIM#610768) PMID:31741824 PMID:28816422
- DSC2 (desmocollin 2): green, (both monoallelic and biallelic (but biallelic mutations cause a more severe disease form); Arrhythmogenic right ventricular dysplasia 11, MIM# 610476; Arrhythmogenic right ventricular dysplasia 11 with mild palmoplantar keratoderma and woolly hair, MI) PMID:17963498 PMID:21062920 | red, (both monoallelic and biallelic; Arrhythmogenic right ventricular dysplasia 11 with or without mild palmoplantar keratoderma and woolly hair MIM#610476) PMID:21859740
- DSG2 (desmoglein 2): green, (both monoallelic and biallelic; Arrhythmogenic right ventricular dysplasia 10, MIM# 610193) PMID:33831308 PMID:39253717 | amber, (both monoallelic and biallelic; Arrhythmogenic right ventricular dysplasia, 10, 610193; Cardiomyopathy, dilated, 1BB, 612877) PMID:23071725 PMID:33949662
- DSP (desmoplakin): green, (both monoallelic and biallelic; Arrhythmogenic right ventricular dysplasia 8, MIM# 607450; Carvajal syndrome) PMID:15941723 PMID:25765472; (both monoallelic and biallelic; Dilated cardiomyopathy with woolly hair, keratoderma, and tooth agenesis, MIM# 615821; Cardiomyopathy, dilated, with woolly hair and keratoderma, MIM# 605676) PMID:31983221 PMID:24108106 | red, (monoallelic; Hypertrophic cardiomyopathy, MONDO:0005045)
- EMD (emerin): green, (x-linked; Emery-Dreifuss muscular dystrophy 1, X-linked MIM#310300) PMID:18266676 PMID:24997722
- ETS1 (ETS proto-oncogene 1, transcription factor): red, (monoallelic; Familial dilated cardiomyopathy, MONDO:0016333, ETS1-related) PMID:40870883
- FBN1 (fibrillin 1): amber, (monoallelic; MONDO:0007947 Marfan Syndrome) PMID:24531548
- FBXO32 (F-box protein 32): amber, (biallelic; Dilated cardiomyopathy, MONDO:0005021, FBXO32-related) PMID:36344977 PMID:34272480
- FHL1 (four and a half LIM domains 1): green, (x-linked; Emery-Dreifuss muscular dystrophy 6, X-linked, MIM#	300696)
- FHOD3 (formin homology 2 domain containing 3): green, (monoallelic; Cardiomyopathy, familial hypertrophic, 28, MIM# 619402) PMID:32335906 PMID:31742804
- FKRP (fukutin related protein): green, (biallelic; Muscular dystrophy-dystroglycanopathy (limb-girdle), type C, 5, 607155)
- FKTN (fukutin): amber, (biallelic; Cardiomyopathy, dilated, 1X MIM#611615) PMID:17036286 PMID:19015585
- FLNC (filamin C): green, (monoallelic; Dilated cardiomyopathy) PMID:30067491 PMID:28008423; (monoallelic; Arrhythmogenic right ventricular cardiomyopathy) PMID:31924696 PMID:31627847; (monoallelic; Cardiomyopathy, familial hypertrophic, 26) PMID:31924696 PMID:28356264
- FXN (frataxin): green, (biallelic; Friedreich ataxia MIM#229300)
- GAA (alpha glucosidase): red, (biallelic; Glycogen storage disease II, MIM#232300) PMID:27142047
- GATA6 (GATA binding protein 6): amber, (monoallelic; Dilated cardiomyopathy) PMID:25119427 PMID:31301121
- GLA (galactosidase alpha): green, (x-linked; Fabry disease (MIM# 301500)) PMID:30681346
- GYG1 (glycogenin 1): amber, (biallelic; Hypertrophic Cardiomyopathy) PMID:27718144 PMID:20357282
- HSPB6 (heat shock protein family B (small) member 6): red, (monoallelic; Dilated cardiomyopathy, MONDO:0005021, HSPB6-related) PMID:29157081
- ILK (integrin linked kinase): red, (monoallelic; Dilated cardiomyopathy) PMID:17646580 PMID:27886618
- JPH2 (junctophilin 2): green, (both monoallelic and biallelic (but biallelic mutations cause a more severe disease form); Cardiomyopathy, dilated, 2E, MIM# 619492) PMID:29540472 PMID:31227780; (monoallelic; Cardiomyopathy, hypertrophic, MIM#613873) PMID:30681346 PMID:17509612
- JUP (junction plakoglobin): green, (biallelic; Arrhythmogenic right ventricular dysplasia 12 MIM# 611528; Naxos disease MIM# 601214) PMID:16722579 PMID:17924338 | amber, (biallelic; Arrhythmogenic right ventricular dysplasia 12 (MIM#611528); Naxos disease, MIM#	601214)
- KBTBD13 (kelch repeat and BTB domain containing 13): amber, (monoallelic; Intrinsic cardiomyopathy MONDO:0000591) PMID:36335629
- KCNQ1 (potassium voltage-gated channel subfamily Q member 1): red, (monoallelic; Hypertrophic cardiomyopathy, MONDO:0005045)
- KLF10 (KLF transcription factor 10): red, (monoallelic; Hypertrophic cardiomyopathy MONDO:0005045, KLF10-related)
- KLF13 (KLF transcription factor 13): amber, (monoallelic; Dilated cardiomyopathy - MONDO:0005021, KLF13-related) PMID:41201692
- KLHL24 (kelch like family member 24): green, (biallelic; Cardiomyopathy, familial hypertrophic, 29, with polyglucosan bodies, MIM#	620236) PMID:27798626 PMID:27889062
- LAMA4 (laminin subunit alpha 4): red, (monoallelic; Cardiomyopathy, dilated, 1JJ (MIM#615235)) PMID:17646580 PMID:26406308
- LAMP2 (lysosome associated membrane protein 2): green, (x-linked; Danon disease (MIM#300257)) PMID:30681346; (x-linked; Danon disease, MIM#300257) PMID:25228319 PMID:27165304
- LDB3 (LIM domain binding 3): amber, (monoallelic; Cardiomyopathy, dilated, 1C, with or without LVNC MIM#601493) PMID:26419279 PMID:16427346
- LEMD2 (LEM domain nuclear envelope protein 2): amber, (biallelic; arrhythmogenic right ventricular cardiomyopathy, MONDO:0016587) PMID:31061923 PMID:26788539
- LMNA (lamin A/C): green, (monoallelic; Cardiomyopathy, dilated, 1A, MIM# 115200) PMID:33947203 | amber, (monoallelic; Cardiomyopathy, dilated, 1A, MIM#	115200; Arrhythmogenic right ventricular cardiomyopathy) PMID:22199124 PMID:25837155
- MAP3K7 (mitogen-activated protein kinase kinase kinase 7): green, (monoallelic; Dilated cardiomyopathy; Cardiospondylocarpofacial syndrome (CSCF) MIM# 157800) PMID:35730652 PMID:40814318
- MT-TI (mitochondrially encoded tRNA isoleucine): green, (mitochondrial; Hypertrophic cardiomyopathy) PMID:12767666 PMID:30025578
- MYBPC3 (myosin binding protein C3): green, (both monoallelic and biallelic (but biallelic mutations cause a more severe disease form); Cardiomyopathy, dilated, 1MM, 615396; Cardiomyopathy, hypertrophic, 4, 115197) PMID:20378854 PMID:30681346 | red, (monoallelic; Cardiomyopathy, dilated, 1MM, MIM#615396)
- MYH6 (myosin heavy chain 6): red, (monoallelic; Hypertrophic cardiomyopathy, MONDO:0005045) PMID:30681346
- MYH7 (myosin heavy chain 7): green, (monoallelic; Cardiomyopathy, hypertrophic, 1, MIM#	192600) PMID:30681346; (monoallelic; Cardiomyopathy, dilated, 1S, MIM# 613426; MONDO:0013262) PMID:21483645 PMID:30874888
- MYH7B (myosin heavy chain 7B): amber, (monoallelic; Hypertrophic cardiomyopathy, MONDO:0005045, MYH7B-related) PMID:32207065
- MYL2 (myosin light chain 2): green, (monoallelic; Cardiomyopathy, hypertrophic, 10, MIM#	608758) PMID:30681346
- MYL3 (myosin light chain 3): green, (monoallelic; Cardiomyopathy, hypertrophic, 8, MIM#	608751) PMID:30681346 | red, (monoallelic; Dilated cardiomyopathy, MONDO:0005021)
- MYLK2 (myosin light chain kinase 2): red, (other; Cardiomyopathy, hypertrophic, 1, digenic, 192600) PMID:11733062 PMID:24082139
- MYLK3 (myosin light chain kinase 3): amber, (both monoallelic and biallelic; dilated cardiomyopathy, MONDO:0005021, MYLK3-related) PMID:29235529 PMID:31244672
- MYOM1 (myomesin 1): amber, (monoallelic; Dilated cardiomyopathy, MONDO:0005021, MYOM1-related) PMID:27600940 PMID:26656175 | red, (monoallelic; Hypertrophic cardiomyopathy, MONDO:0005045) PMID:27600940 PMID:26656175
- MYOZ2 (myozenin 2): red, (monoallelic; Hypertrophic cardiomyopathy, MONDO:0005045) PMID:17347475 PMID:18591919
- MYPN (myopalladin): red, (monoallelic; Hypertrophic cardiomyopathy, MONDO:0005045) PMID:30681346 PMID:20801532
- MYZAP (myocardial zonula adherens protein): green, (biallelic; Cardiomyopathy, dilated, 2K, MIM#	620894) PMID:34899865 PMID:35840178
- NEBL (nebulette): amber, (monoallelic; Hypertrophic cardiomyopathy; dilated cardiomyopathy) PMID:27186169
- NEXN (nexilin F-actin binding protein): green, (monoallelic; Cardiomyopathy, dilated, 1CC, MIM# 613122) PMID:19881492 PMID:28416588 | red, (monoallelic; Cardiomyopathy, hypertrophic, 20, MIM# 613876) PMID:20970104 PMID:30681346
- NKX2-5 (NK2 homeobox 5): green, (monoallelic; Dilated cardiomyopathy) PMID:39018455 PMID:37326999
- OBSCN (obscurin, cytoskeletal calmodulin and titin-interacting RhoGEF): red, (monoallelic; Hypertrophic cardiomyopathy) PMID:30681346 PMID:26573135
- PDLIM3 (PDZ and LIM domain 3): red, (monoallelic; Hypertrophic cardiomyopathy) PMID:30681346 PMID:26455666; (monoallelic; Dilated cardiomyopathy, MONDO:0005021)
- PHLPP2 (PH domain and leucine rich repeat protein phosphatase 2): red, (monoallelic; Hypertrophic cardiomyopathy MONDO:0005045, PHLPP2-related) PMID:40634996 PMID:29628444
- PKP2 (plakophilin 2): green, (monoallelic; Arrhythmogenic right ventricular dysplasia 9, MIM# 609040) PMID:33831308; (biallelic; Arrhythmogenic right ventricular dysplasia 9 (MIM#609040); Dilated cardiomyopathy, MONDO:0005021, PKP2-related) PMID:15489853 PMID:16567567
- PLEKHM2 (pleckstrin homology and RUN domain containing M2): amber, (biallelic; Dilated cardiomyopathy MONDO:0005021) PMID:35862026 PMID:26464484
- PLN (phospholamban): green, (monoallelic; Cardiomyopathy, hypertrophic, 18	(MIM #613874)) PMID:30681346; (monoallelic; Cardiomyopathy, dilated, 1P, MIM# 609909) PMID:33947203 | amber, (monoallelic; Arrhythmogenic right ventricular cardiomyopathy) PMID:22820313 PMID:33831308
- POPDC1 (popeye domain cAMP effector 1): red, (biallelic; Muscular dystrophy, limb-girdle, autosomal recessive 25 616812) PMID:26642364 PMID:31119192
- POPDC2 (popeye domain cAMP effector 2): green, (biallelic; Cardiac conduction disease with or without cardiomyopathy 2, MIM# 621367)
- PPCS (phosphopantothenoylcysteine synthetase): red, (biallelic; Cardiomyopathy, dilated, 2C, MIM#	618189) PMID:29754768
- PRDM16 (PR/SET domain 16): green, (monoallelic; Cardiomyopathy, dilated, 1LL MIM#615373; Left ventricular noncompaction 8 MIM#615373) PMID:24387995
- PRKAG2 (protein kinase AMP-activated non-catalytic subunit gamma 2): green, (monoallelic; Cardiomyopathy, hypertrophic 6, MIM# 600858) PMID:30681346
- PSEN1 (presenilin 1): red, (monoallelic; Dilated cardiomyopathy, MONDO:0005021)
- PTPN11 (protein tyrosine phosphatase non-receptor type 11): green, (monoallelic; Noonan syndrome 1 MIM# 163950) PMID:39132495
- RAF1 (Raf-1 proto-oncogene, serine/threonine kinase): green, (monoallelic; Cardiomyopathy, dilated, 1NN MIM#615916; Noonan syndrome 5 MIM#611553) PMID:24777450 PMID:39132495
- RBM20 (RNA binding motif protein 20): green, (monoallelic; Cardiomyopathy, dilated, 1DD 613172 AD) PMID:30871351 PMID:33947203
- RIT1 (Ras like without CAAX 1): green, (monoallelic; Noonan syndrome MONDO:0018997) PMID:39132495
- RPS6KB1 (ribosomal protein S6 kinase B1): amber, (monoallelic; Hypertrophic cardiomyopathy, MONDO:0005045, RPS6KB1-related) PMID:34916228
- RYR2 (ryanodine receptor 2): red, (monoallelic; Hypertrophic cardiomyopathy) PMID:30681346 PMID:26573135; (monoallelic; Arrhythmogenic right ventricular dysplasia 2, MIM# 600996) PMID:11159936 PMID:25041964
- SCN5A (sodium voltage-gated channel alpha subunit 5): green, (monoallelic; Cardiomyopathy, dilated, 1E, MIM# 601154; Multifocal ectopic Purkinje-related premature contractions (MEPPC) syndrome) PMID:22766342 PMID:41159261
- SLC25A4 (solute carrier family 25 member 4): green, (both monoallelic and biallelic; Mitochondrial DNA depletion syndrome 12A (cardiomyopathic type) AD MIM#617184; Mitochondrial DNA depletion syndrome 12B (cardiomyopathic type) AR MIM#615418) PMID:16155110
- SLC6A6 (solute carrier family 6 member 6): amber, (biallelic; Hypotaurinaemic retinal degeneration and cardiomyopathy (HTRDC), MIM#145350; Early retinal degeneration) PMID:31345061 PMID:31903486
- SOD2 (superoxide dismutase 2): red, (biallelic; Dilated cardiomyopathy MONDO:0005021, lethal neonatal, SOD2-related) PMID:31494578
- SVIL (supervillin): amber, (biallelic; Myofibrillar myopathy, MIM#619040) PMID:32779703
- TAFAZZIN (tafazzin, phospholipid-lysophospholipid transacylase): red, (x-linked; Barth syndrome (MIM# 302060))
- TAX1BP3 (Tax1 binding protein 3): amber, (biallelic; Familial cardiomyopathy, MONDO:0005217, TAX1BP3-related; arrhythmogenic cardiomyopathy) PMID:25645515
- TBX20 (T-box transcription factor 20): green, (monoallelic; Dilated cardiomyopathy, MONDO:0005021, TBX20-related) PMID:26118961 PMID:17668378
- TBX5 (T-box transcription factor 5): green, (monoallelic; Holt-Oram syndrome, MIM#	142900; Dilated cardiomyopathy) PMID:32449309 PMID:32236096
- TCAP (titin-cap): red, (monoallelic; Cardiomyopathy, hypertrophic, 25, MIM#	607487) PMID:16352453 PMID:15582318; (monoallelic; Muscular dystrophy, limb-girdle, autosomal recessive 7 (MIM#	601954); Cardiomyopathy, hypertrophic, 25 (MIM# 	607487)) PMID:31303467 PMID:15582318
- TGFB3 (transforming growth factor beta 3): red, (monoallelic; Arrhythmogenic right ventricular dysplasia 1, MIM# 107970) PMID:15639475
- TMEM43 (transmembrane protein 43): green, (monoallelic; Arrhythmogenic right ventricular dysplasia 5, MIM# 604400) PMID:18313022 PMID:21214875 | amber, (monoallelic; Arrhythmogenic right ventricular dysplasia 5 (MIM# 	604400)) PMID:18313022 PMID:21214875
- TMPO (thymopoietin): red, (monoallelic; Dilated cardiomyopathy, MONDO:0005021)
- TNNC1 (troponin C1, slow skeletal and cardiac type): green, (monoallelic; Cardiomyopathy, dilated, 1Z, MIM# 611879; MONDO:0012745) PMID:33947203 PMID:31983221; (monoallelic; Cardiomyopathy, hypertrophic, 13 (MIM# 613243)) PMID:30681346 PMID:11385718
- TNNI3 (troponin I3, cardiac type): green, (both monoallelic and biallelic; Cardiomyopathy, hypertrophic, 7, MIM#	613690) PMID:30681346; (monoallelic; Cardiomyopathy, dilated, 1FF, MIM#613286) PMID:15607392 PMID:22464770
- TNNI3K (TNNI3 interacting kinase): green, (monoallelic; Cardiac conduction disease with or without dilated cardiomyopathy, MIM#	616117) PMID:30010057 PMID:29355681
- TNNT2 (troponin T2, cardiac type): green, (monoallelic; Cardiomyopathy, dilated, 1D, MIM# 601494) PMID:33947203 PMID:11106718; (monoallelic; Cardiomyopathy, hypertrophic, 2, MIM#	115195) PMID:30681346
- TPM1 (tropomyosin 1): green, (monoallelic; Cardiomyopathy, dilated, 1Y, 611878; Cardiomyopathy, hypertrophic, 3, 115196) PMID:31270709 PMID:30681346; (monoallelic; Cardiomyopathy, dilated, 1Y, MIM# 611878) PMID:11273725 PMID:23147248
- TRIM63 (tripartite motif containing 63): green, (biallelic; Cardiomyopathy, familial hypertrophic, 31, MIM# 621270) PMID:30681346 PMID:32451364
- TTL (tubulin tyrosine ligase): red, (monoallelic; Hypertrophic cardiomyopathy, MONDO:0005045, TTL-related) PMID:40779454
- TTN (titin): green, (monoallelic; Cardiomyopathy, dilated, 1G, MIM#604145) PMID:22335739 PMID:25589632 | amber, (monoallelic; Hypertrophic cardiomyopathy MONDO:0005045) PMID:27625337 PMID:31628103 | red, (monoallelic; Arrhythmogenic right ventricular cardiomyopathy, MONDO:0016587)
- TTR (transthyretin): green, (monoallelic; Amyloidosis, hereditary, transthyretin-related MIM#105210) PMID:28475415 PMID:31554435
- TULP3 (TUB like protein 3): amber, (biallelic; Hepatorenocardiac degenerative fibrosis, MIM# 619902)
- UQCRFS1 (ubiquinol-cytochrome c reductase, Rieske iron-sulfur polypeptide 1): red, (biallelic; Mitochondrial Complex III deficiency; lactic acidosis) PMID:31883641
- VCL (vinculin): green, (monoallelic; Cardiomyopathy, dilated, 1W, MIM# 611407) PMID:31983221 PMID:32516855 | red, (monoallelic; Hypertrophic cardiomyopathy, MONDO:0005045) PMID:17097056 PMID:30681346
- VEZF1 (vascular endothelial zinc finger 1): red, (monoallelic; dilated cardiomyopathy MONDO:0005021) PMID:36657711
